# CHEMBL2179988 

Organism: Homo sapiens
Source: Probes & Drugs

Targets (4):
- PARP1 (poly(ADP-ribose) polymerase 1): biochemical pActivity 5.44
- PARP10 (poly(ADP-ribose) polymerase family member 10): biochemical pActivity 5.88
- PARP14 (poly(ADP-ribose) polymerase family member 14): cellular pActivity 4.95
- PARP15 (poly(ADP-ribose) polymerase family member 15): biochemical pActivity 4.75
